# Congenital nystagmus

Organism: Homo sapiens
Source: DisGeNET, all sources
Class: Congenital Abnormality

Score 0.3 or more (2):
AHR ATF6

Score 0.1 to 0.3 (8):
- FRMD7 (FERM domain containing 7)
- PAX6 (paired box 6)
- FGFR2 (fibroblast growth factor receptor 2)
- LRP5 (LDL receptor related protein 5)
- TULP1 (TUB like protein 1)
- BLOC1S6 (biogenesis of lysosomal organelles complex 1 subunit 6)
- TBC1D24 (TBC1 domain family member 24)
- CEP290 (centrosomal protein 290)

Score below 0.1, mostly text-mined (5):
GPR143, CASK, GJA8, MC1R, GJC2

UMLS: C0700501
